Organism: Homo sapiens
Source: Enrichr library Rare Diseases GeneRIF ARCHS4 Predictions
Set type: genes associated with a disease
Resource: https://www.ncbi.nlm.nih.gov/gene/about-generif

Genes (200):
IGHA2, KRT7, DSP, GPR15LG, CHP2, RRBP1, TMEM54, NXPE1, RBM47, AOC1, ITM2C, MS4A12, ZBTB7C, LGALS4, ITLN1, NIPAL1, SLC25A29, RAB25, CAPN5, SACK1B, MALL, TMEM238L, S100A14, MISP, NHSL3,
SACK1F, TOM1L2, IYD, AIFM3, TMT1A, CBLC, DSG3, ST6GALNAC1, FAM167A, ATP8B1, TJP3, TSHR, SLC26A3, ENTPD5, MYO1D, FAM3D, IRF6, COL17A1, FERMT1, FOXE1, KRT6A, DSC2, CMTM4, GGT6, PLS1,
SLC9A2, MYH14, JUP, CA7, AHCYL2, RETNLB, SFN, ARHGEF12, DSG2, DMKN, FABP1, SLC9A3, KCNJ16, CTNND1, MATN2, RAPGEF3, B3GNT3, KRT6B, ATP1A1, ADH1C, TG, VDR, DUOXA1, GUCY2C, PIGR,
GJB6, KRT16, TRIM29, DDR1, C16orf89, POF1B, NR3C2, CLCA4, SLC26A2, CLDN4, MYO5B, SDCBP2, KRT20, ISX, DSC3, ZG16, GPA33, UGT2B17, GNA11, EPS8L3, JCHAIN, RAP1GAP, GALNT18, EPCAM, KLF5,
CLDN3, EPB41L4B, CDC50B, HR, SLC5A5, CDH1, CEACAM7, ISM1, PRSS8, POR, CLDN8, TRPM4, CDX2, NOX1, PROM2, NALF2, CGN, SLC26A7, INPP5J, RAPGEFL1, KCNQ1, SDC1, CDSN, ERBB3, CDH17,
TRIM31, SMOC2, MMP15, LAD1, LRRC19, GOLM1, LPCAT2, SPRING1, HSD11B2, SLC4A4, ADM2, SOWAHB, CWH43, LYPD3, CKMT1B, CNNM4, NHERF4, CLCA1, SPINT1, KRT14, CDHR1, AFAP1L2, ARHGEF37, PERP, PLA2R1,
SLC5A8, LSR, DAB2IP, FXYD3, SCNN1A, BICDL2, STAP2, UGT1A10, CTD-2182N23.1, CLRN3, PKP3, DIO1, GJB3, KIAA1671, GPX3, ST14, CA4, TFCP2L1, PLEKHH1, FUT3, CDX1, CERS3, AQP8, PCSK1N, TPO,
EHF, CES2, ARHGEF5, GCNT3, PRR15L, SLC26A4, NXPE4, LYPD8, PHGR1, CDC42BPG, MAOA, TSPAN8, PPP1R14D, PARM1, ATP10B, CEACAM1, FCGBP, CEACAM5, ADGRG1, B3GALT5, COL9A3, ELMO3, ENTPD8, CLDN7, PAX8

Gene set: Pendred syndrome
